Organism: Homo sapiens
Source: Enrichr library lncHUB lncRNA Co-Expression
Set type: genes whose expression correlates most with the named gene across public RNA-seq samples
Resource: https://amp.pharm.mssm.edu/lnchub/

Genes (100):
- TRIM9 (tripartite motif containing 9)
- RFTN2 (raftlin family member 2)
- PCDHGA4 (protocadherin gamma subfamily A, 4)
- APBA2 (amyloid beta precursor protein binding family A member 2)
- ATAT1 (alpha tubulin acetyltransferase 1)
- PCDHGC5 (protocadherin gamma subfamily C, 5)
- TSPAN7 (tetraspanin 7)
- MAPK8IP1 (mitogen-activated protein kinase 8 interacting protein 1)
- GPM6A (glycoprotein M6A)
- APC2 (APC regulator of Wnt signaling pathway 2)
- LZTS3 (leucine zipper tumor suppressor family member 3)
- PCDHGA3 (protocadherin gamma subfamily A, 3)
- LRRTM3 (leucine rich repeat transmembrane neuronal 3)
- PCDHGA11 (protocadherin gamma subfamily A, 11)
- CSTPP1 (centriolar satellite-associated tubulin polyglutamylase complex regulator 1)
- ADGRB3 (adhesion G protein-coupled receptor B3)
- SHISA7 (shisa family member 7)
- PCDHGA1 (protocadherin gamma subfamily A, 1)
- PCDHGA2 (protocadherin gamma subfamily A, 2)
- PCDHGB4 (protocadherin gamma subfamily B, 4)
- BRSK1 (BR serine/threonine kinase 1)
- PCDHGA5 (protocadherin gamma subfamily A, 5)
- MAP2 (microtubule associated protein 2)
- USP11 (ubiquitin specific peptidase 11)
- VXN (vexin)
- CASTOR3P (CASTOR family member 3, pseudogene)
- CACNG7 (calcium voltage-gated channel auxiliary subunit gamma 7)
- PCBP4 (poly(rC) binding protein 4)
- CDH10 (cadherin 10)
- NLGN2 (neuroligin 2)
- B3GAT1 (beta-1,3-glucuronyltransferase 1)
- SLAIN1 (SLAIN family member 1)
- PCDHGA8 (protocadherin gamma subfamily A, 8)
- CSPG5 (chondroitin sulfate proteoglycan 5)
- NLGN3 (neuroligin 3)
- DNAJC18 (DnaJ heat shock protein family (Hsp40) member C18)
- CHST10 (carbohydrate sulfotransferase 10)
- PCDHGA10 (protocadherin gamma subfamily A, 10)
- PCDHGB1 (protocadherin gamma subfamily B, 1)
- NRXN1 (neurexin 1)
- ARNT2 (aryl hydrocarbon receptor nuclear translocator 2)
- ZNF843 (zinc finger protein 843)
- NIM1K (NIM1 serine/threonine protein kinase)
- RNF157 (ring finger protein 157)
- MSI1 (musashi RNA binding protein 1)
- NRXN2 (neurexin 2)
- GRIA3 (glutamate ionotropic receptor AMPA type subunit 3)
- FZD3 (frizzled class receptor 3)
- PCDHGB7 (protocadherin gamma subfamily B, 7)
- PCDHGB3 (protocadherin gamma subfamily B, 3)
- SALL2 (spalt like transcription factor 2)
- HSD11B1L (hydroxysteroid 11-beta dehydrogenase 1 like)
- PDZD4 (PDZ domain containing 4)
- PCDHGC4 (protocadherin gamma subfamily C, 4)
- SRGAP3 (SLIT-ROBO Rho GTPase activating protein 3)
- PURG (purine rich element binding protein G)
- NPAS3 (neuronal PAS domain protein 3)
- SEPTIN3 (septin 3)
- PCDHGA12 (protocadherin gamma subfamily A, 12)
- PCDHGC3 (protocadherin gamma subfamily C, 3)
- PCDHGB6 (protocadherin gamma subfamily B, 6)
- FAM168A (family with sequence similarity 168 member A)
- GPR173 (G protein-coupled receptor 173)
- ASPNAT (aspartate N-acetyltransferase)
- SYT11 (synaptotagmin 11)
- SHISA4 (shisa family member 4)
- GAREM2 (GRB2 associated regulator of MAPK1 subtype 2)
- DLGAP1 (DLG associated protein 1)
- PLEKHB1 (pleckstrin homology domain containing B1)
- CADM4 (cell adhesion molecule 4)
- PCDHGA7 (protocadherin gamma subfamily A, 7)
- PHYHIPL (phytanoyl-CoA 2-hydroxylase interacting protein like)
- CRTC1 (CREB regulated transcription coactivator 1)
- ZNF853 (zinc finger protein 853)
- LHFPL4 (LHFPL tetraspan subfamily member 4)
- GRIK4 (glutamate ionotropic receptor kainate type subunit 4)
- APBB1 (amyloid beta precursor protein binding family B member 1)
- NCAM1 (neural cell adhesion molecule 1)
- FAM131B (family with sequence similarity 131 member B)
- PIANP (PILR alpha associated neural protein)
- ATP6V1G2 (ATPase H+ transporting V1 subunit G2)
- RTN3 (reticulon 3)
- PCDHGA6 (protocadherin gamma subfamily A, 6)
- SV2A (synaptic vesicle glycoprotein 2A)
- MORN4 (MORN repeat containing 4)
- ATP6V0E2 (ATPase H+ transporting V0 subunit e2)
- PPP2R2B (protein phosphatase 2 regulatory subunit Bbeta)
- VPS37D (VPS37D subunit of ESCRT-I)
- LINGO1 (leucine rich repeat and Ig domain containing 1)
- CTNNA2 (catenin alpha 2)
- GPM6B (glycoprotein M6B)
- CLIP3 (CAP-Gly domain containing linker protein 3)
- PCDHGB2 (protocadherin gamma subfamily B, 2)
- PCDHGA9 (protocadherin gamma subfamily A, 9)
- PCDHGB5 (protocadherin gamma subfamily B, 5)
- KCNJ10 (potassium inwardly rectifying channel subfamily J member 10)
- BAALC (BAALC binder of MAP3K1 and KLF4)
- MAST1 (microtubule associated serine/threonine kinase 1)
- SCD5 (stearoyl-CoA desaturase 5)
- ASTN1 (astrotactin 1)

Gene set: RNF157-AS1
